Pathway: bile acid biosynthetic pathway
Species: Rattus norvegicus
Database: Rat Genome Database Pathway Ontology annotations
Description: Those metabolic reactions involved in the biosynthesis of bile acids - any of the steroid carboxylic acids derived from cholesterol. Cholic and chenodeoxycholic acids are the primary bile acids and are formed in the liver. Secondary bile acids - deoxycholic and lithocholic - are formed from the primary bile acids through the action of intestinal bacteria. Bile acid also acts as a signal molecule via several nuclear receptors.
Identifier: PW:0000039
Parent terms: is a cholesterol metabolic pathway
Child terms with annotated genes: primary bile acid biosynthetic pathway (15)
Evidence codes: IEA electronic annotation; ISO sequence orthology

Genes annotated directly (2):
- Akr1c1 (aldo-keto reductase family 1, member C1): ISO from SMPDB
- Lipa (lipase A, lysosomal acid type): ISO from SMPDB

Genes annotated directly: IEA from KEGG; ISO from SMPDB (15):
- Hsd17b4 (hydroxysteroid (17-beta) dehydrogenase 4)
- Ch25h (cholesterol 25-hydroxylase)
- Cyp27a1 (cytochrome P450, family 27, subfamily a, polypeptide 1)
- Cyp39a1 (cytochrome P450, family 39, subfamily a, polypeptide 1)
- Cyp8b1 (cytochrome P450 family 8 subfamily B member 1)
- Cyp46a1 (cytochrome P450, family 46, subfamily a, polypeptide 1)
- Amacr (alpha-methylacyl-CoA racemase)
- Acox2 (acyl-CoA oxidase 2)
- Scp2 (sterol carrier protein 2)
- Baat (bile acid CoA:amino acid N-acyltransferase)
- Slc27a5 (solute carrier family 27 member 5)
- Cyp7a1 (cytochrome P450 family 7 subfamily A member 1)
- Akr1d1 (aldo-keto reductase family 1, member D1)
- Cyp7b1 (cytochrome P450 family 7 subfamily B member 1)
- Hsd3b7 (hydroxy-delta-5-steroid dehydrogenase, 3 beta- and steroid delta-isomerase 7)
